Organism: Homo sapiens
Source: miEAA, NPInter precursor

microRNAs (3):
- hsa-mir-107
- hsa-mir-29c
- hsa-mir-6838

microRNA set: NONHSAG040945
